Synaptic term: synaptic vesicle priming
Species: Homo sapiens
Database: SynGO
GO term: GO:0016082

Annotated genes (11):
- VAMP1 (vesicle associated membrane protein 1): PMID 24944211 (cultneuron, confocal, patchclamp, knockout, rnai, overexpression, antibody)
- RIMS1 (regulating synaptic membrane exocytosis 1): PMID 21262469 (cultneuron, patchclamp, knockout); PMID 22753485 (cultneuron, patchclamp, knockout)
- ERC2 (ELKS/RAB6-interacting/CAST family member 2): PMID 19874790 (intacttissue, cultneuron, patchclamp, knockout); PMID 27253063 (cultneuron, patchclamp, knockout)
- ERC1 (ELKS/RAB6-interacting/CAST family member 1): PMID 27253063 (cultneuron, patchclamp, knockout)
- RPH3A (rabphilin 3A): PMID 16763567 (cultneuron, patchclamp, knockout)
- CADPS2 (calcium dependent secretion activator 2): PMID 25437547 (cultneuron, patchclamp, knockout, overexpression)
- NAPA (NSF attachment protein alpha): PMID 21040848 (cultneuron, patchclamp, knockout)
- RIMS2 (regulating synaptic membrane exocytosis 2): PMID 22753485 (cultneuron, patchclamp, knockout); PMID 21262469 (cultneuron, patchclamp, knockout)
- CADPS (calcium dependent secretion activator): PMID 18022372 (cultneuron, patchclamp, knockout)
- SV2A (synaptic vesicle glycoprotein 2A): PMID 19176798 (cultneuron, patchclamp, knockout)
- STXBP1 (syntaxin binding protein 1): PMID 17110441 (cultneuron, patchclamp, knockout, overexpression)
